GAD Gene-Disease Associations
Organism: Homo sapiens
Source: Harmonizome
Gene-disease associations curated from genetic association studies

anoxemia; anoxia; pneumonia, viral; severe acute respiratory syndrome: ACE
  disease cluster belonging to disease group unknown (Genetic Association Database)
cervical neoplasm; stomach neoplasms; uterine cervical neoplasms: IL1RN
  disease cluster belonging to disease group cancer (Genetic Association Database)
late-onset airflow obstruction: MS4A2
  disease cluster belonging to disease group other (Genetic Association Database)
adult t-cell leukemia: CDKN2A
  A T-cell leukemia that results_in abnormal increase of lymphocytes, derives_from T-cells, has_material_basis_in Human T-lymphotropic virus 1, which is transmitted_by sexual contact, transmitted_by contaminated needles used by intravenous-drug users, and transmitted_by breast feeding. The infection results_in_formation_of skin lesions. (Human Disease Ontology, DOID_0050523)
dyslipidemias; fam hyperbetalipoproteinaemia; hyperlipoproteinemia type ii: LDLR
  disease cluster belonging to disease group metabolic (Genetic Association Database)
lupus erythematosus, systemic; sjogren's syndrome; systemic lupus erythematosus; tuberculosis, pulmonary: TNF
  disease cluster belonging to disease group immune (Genetic Association Database)
adenocarcinoma; carcinoma, squamous cell; uterine cervical neoplasms: MTHFR, MTR
  disease cluster belonging to disease group cancer (Genetic Association Database)
esophageal cancer; oropharyngolaryngeal cancers; stomach cancer: ADH1B, ALDH2
  disease cluster belonging to disease group cancer (Genetic Association Database)
cadaver; chronic renal failure; kidney failure, chronic: TGFB1
  disease cluster belonging to disease group unknown (Genetic Association Database)
macrothrombocytopenia and anemia: GATA1
  disease cluster belonging to disease group other (Genetic Association Database)
carcinoma, basal cell; carcinoma, squamous cell; cocarcinogenesis; neoplasms, radiation-induced; skin basal cell carcinoma; skin neoplasms; squamous cell carcinoma; sunburn: PARP1, XRCC1
  disease cluster belonging to disease group cancer (Genetic Association Database)
coronary artery disease; coronary thrombosis: F13A1
  disease cluster belonging to disease group cardiovascular (Genetic Association Database)
factor v deficiency; hemophilia a: LMAN1, MCFD2
  disease cluster belonging to disease group hematological (Genetic Association Database)
atherosclerosis; coronary artery disease;: F2, F5
  disease cluster belonging to disease group cardiovascular (Genetic Association Database)
undetectable glucose-6-phosphate dehydrogenase enzyme activity: G6PD
  disease cluster belonging to disease group other (Genetic Association Database)
fibrosis; pulmonary fibrosis; scleroderma, systemic: IRF5
  disease cluster belonging to disease group unknown (Genetic Association Database)
diabetes mellitus, insulin-dependent; diabetes mellitus, type 1; diabetic angiopathies; diabetic foot; diabetic nephropathies; diabetic nephropathy; diabetic neuropathies; diabetic retinopathy: ACE
  disease cluster belonging to disease group immune (Genetic Association Database)
atherosclerosis; hypertension: AGT, CYP11B2
  disease cluster belonging to disease group unknown (Genetic Association Database)
alzheimer disease; alzheimer's disease; mercury poisoning, nervous system: APOE
  disease cluster belonging to disease group neurological (Genetic Association Database)
endometriosis; pain; recurrence: TACR1
  disease cluster belonging to disease group reproduction (Genetic Association Database)
death, sudden, cardiac; sudden cardiac death: ADRB2, KCNE1, KCNE2, KCNH2, KCNQ1, SCN5A
  disease cluster belonging to disease group cardiovascular (Genetic Association Database)
bronchiectasis; bronchitis; bronchitis unspecified; emphysema; lung diseases, obstructive: SERPINA1
  disease cluster belonging to disease group unknown (Genetic Association Database)
crohn disease; crohn's disease; granuloma: NOD2, TNF
  disease cluster belonging to disease group immune (Genetic Association Database)
birth weight; pregnancy complications, hematologic; thrombophilia: MTHFR
  disease cluster belonging to disease group unknown (Genetic Association Database)
muscular atrophy, spinal; spinal muscular atrophy: SMN1, SMN2
  disease cluster belonging to disease group unknown (Genetic Association Database)
carcinoma, hepatocellular; hepatitis b, chronic; liver neoplasms: MDM2, TGFB1, TP53, UGT1A7
  disease cluster belonging to disease group cancer (Genetic Association Database)
phlebitis; pulmonary embolism; varicose veins; venous thrombosis: F2, F5, MTHFR
  disease cluster belonging to disease group cardiovascular (Genetic Association Database)
higher body mass index: PPARG
  disease cluster belonging to disease group metabolic (Genetic Association Database)
long-qt syndrome: KCNE1, KCNE2, KCNH2, KCNQ1, SCN5A
  An autosomal genetic disease that is characterized by delayed repolarization of the heart following a heartbeat increases the risk of episodes of torsade de pointes (TDP, a form of irregular heartbeat that originates from the ventricles). (Human Disease Ontology, DOID_2843)
arteriosclerosis; microinflammation: IL10
  disease cluster belonging to disease group cardiovascular (Genetic Association Database)
